Organism: Drosophila melanogaster
Source: Gene Ontology annotations
Aspect: biological process
Evidence codes: IBA biological aspect of ancestor; IMP mutant phenotype

Genes annotated directly (2):
- por (porcupine): involved in, IMP PMID:15166250; IMP PMID:22108505; IMP PMID:8262072; IMP PMID:8985181; 1 more
- wls (wntless): involved in, IMP PMID:16678095; IMP PMID:16678096; IMP PMID:17108000; IMP PMID:18193032; 4 more

GO term: Wnt protein secretion
The controlled release of a Wnt protein from a cell.
Identifier: GO:0061355
Parent terms: is a protein secretion; is a signal release
